leukotriene biosynthetic process
Mus musculus, Gene Ontology annotations

The chemical reactions and pathways resulting in the formation of leukotriene, a pharmacologically active substance derived from a polyunsaturated fatty acid, such as arachidonic acid.

Identifier: GO:0019370
Synonyms: leukotriene anabolism; leukotriene biosynthesis; leukotriene formation; leukotriene synthesis
Parent terms: is a leukotriene metabolic process; is a icosanoid biosynthetic process
Child terms with annotated genes: leukotriene D4 biosynthetic process (1); leukotriene A4 biosynthetic process (1)
Aspect: biological process
Evidence codes: IBA biological aspect of ancestor; IDA direct assay; IEA electronic annotation; IMP mutant phenotype; ISO sequence orthology; ISS sequence or structural similarity

Genes annotated directly (14):
- Prg3 (proteoglycan 3): involved in, IEA; ISO
- Mgst2 (microsomal glutathione S-transferase 2): involved in, ISS; IBA; IEA; ISO
- Pla2g5 (phospholipase A2, group V): involved in, ISS; ISO
- Pla2g4a (phospholipase A2, group IVA (cytosolic, calcium-dependent)): involved in, IMP PMID:9403693; IEA; ISO
- Abcc1 (ATP-binding cassette, sub-family C member 1): acts upstream of or within, IMP (has input leukotriene C4) PMID:11238654
- Alox5 (arachidonate 5-lipoxygenase): acts upstream of or within, IDA PMID:19075240 | involved in, IMP PMID:7809134; IEA; ISO
- Lta4h (leukotriene A4 hydrolase): involved in, ISS; IBA; IEA; ISO
- Mgst3 (microsomal glutathione S-transferase 3): involved in, IEA; ISO
- Camp (cathelicidin antimicrobial peptide): involved in, ISO; IEA
- Fcer1a (Fc receptor, IgE, high affinity I, alpha polypeptide): acts upstream of or within, IDA (occurs in mast cell) PMID:9000133
- Syk (spleen tyrosine kinase): acts upstream of or within, IMP (occurs in mast cell) PMID:9000133
- Ighe (Immunoglobulin heavy constant epsilon): acts upstream of or within, IDA (occurs in mast cell) PMID:9000133
- Ltc4s (leukotriene C4 synthase): involved in, IBA; ISO
- Alox5ap (arachidonate 5-lipoxygenase activating protein): acts upstream of or within, IDA PMID:19075240; IMP PMID:9091580 | involved in, IBA; ISO

Further genes annotated to more specific terms (1):
- Ggt5 (gamma-glutamyltransferase 5)
